Organism: Homo sapiens
Source: Harmonizome dataset DisGeNET Gene-Disease Associations
Set type: disease
Association: gene-disease associations curated from genetic association studies
Measurement: genetic association by data aggregation from genome-wide association and other genetic association studies

Genes (17):
- ATL1 (atlastin GTPase 1)
- ATL3 (atlastin GTPase 3)
- BACE1 (beta-secretase 1)
- CCT4 (chaperonin containing TCP1 subunit 4)
- CCT5 (chaperonin containing TCP1 subunit 5)
- DNMT1 (DNA methyltransferase 1)
- KIF1A (kinesin family member 1A)
- NGF (nerve growth factor)
- NINJ1 (ninjurin 1)
- NTRK1 (neurotrophic receptor tyrosine kinase 1)
- RAB7A (RAB7A, member RAS oncogene family)
- RETREG1 (reticulophagy regulator 1)
- SCN11A (sodium voltage-gated channel alpha subunit 11)
- SCN9A (sodium voltage-gated channel alpha subunit 9)
- SPTLC1 (serine palmitoyltransferase long chain base subunit 1)
- SPTLC2 (serine palmitoyltransferase long chain base subunit 2)
- WNK1 (WNK lysine deficient protein kinase 1)

Gene set: Sensory Neuropathy, Hereditary
Link: https://www.disgenet.org/browser/0/1/0/C0699739
